Gene list: Abnormality of proline metabolism (HP:0010907)
Species: Homo sapiens
Database: Enrichr library Human Phenotype Ontology
Set type: genes associated with a phenotype
Resource: http://www.human-phenotype-ontology.org/

Genes (9):
- SLC6A20 (solute carrier family 6 member 20)
- ALDH4A1 (aldehyde dehydrogenase 4 family member A1)
- PLOD2 (procollagen-lysine,2-oxoglutarate 5-dioxygenase 2)
- PRODH (proline dehydrogenase 1)
- TNFRSF11B (TNF receptor superfamily member 11b)
- SQSTM1 (sequestosome 1)
- SLC36A2 (solute carrier family 36 member 2)
- TNFRSF11A (TNF receptor superfamily member 11a)
- SLC6A19 (solute carrier family 6 member 19)
